Organism: Pseudomonas aeruginosa PAO1
Source: Gene Ontology annotations
Aspect: biological process
Evidence codes: IBA biological aspect of ancestor; IDA direct assay; IEA electronic annotation; IGC genomic context; IMP mutant phenotype

Genes annotated directly (31):
- PA0093 (hypothetical protein): involved in, IDA PMID:24589350; IMP PMID:24794869
- PA2373 (hypothetical protein): involved in, IBA; IGC PMID:21325275
- PA1657 (hypothetical protein): involved in, IGC PMID:18524912
- PA1669 (hypothetical protein): involved in, IGC PMID:18524912
- PA0092 (hypothetical protein): involved in, IMP PMID:24589350
- rsmA (carbon storage regulator): involved in, IMP PMID:19426209
- PA1659 (hypothetical protein): involved in, IGC PMID:18524912
- PA0262 (hypothetical protein): involved in, IGC PMID:21325275
- PA0099 (hypothetical protein): involved in, IMP PMID:24794869
- PA1511 (hypothetical protein): involved in, IGC PMID:21325275
- PA1660 (hypothetical protein): involved in, IGC PMID:18524912
- PA1668 (hypothetical protein): involved in, IGC PMID:18524912
- PA5090 (hypothetical protein): involved in, IBA; IGC PMID:21325275
- PA1665 (hypothetical protein): involved in, IGC PMID:18524912
- PA2684 (hypothetical protein): involved in, IDA PMID:24589350; IMP PMID:24794869
- PA0095 (hypothetical protein): involved in, IMP PMID:21325275; IBA; IEA
- PA2685 (hypothetical protein): involved in, IDA PMID:20114026; IMP PMID:21325275; IBA; IEA
- vgrG1a: involved in, IDA PMID:20114026; IMP PMID:21325275; IBA; IEA; 1 more
- stp1 (serine/threonine phosphoprotein phosphatase Stp1): involved in, IGC PMID:18524912
- PA1658 (hypothetical protein): involved in, IGC PMID:18524912
- stk1 (serine-threonine kinase Stk1): involved in, IGC PMID:18524912
- PA5266 (hypothetical protein): involved in, IBA; IGC PMID:21325275
- PA1663 (transcriptional regulator): involved in, IGC PMID:18524912
- PA1662 (ClpA/B-type protease): involved in, IGC PMID:18524912
- PA1661 (hypothetical protein): involved in, IGC PMID:18524912
- PA1664 (hypothetical protein): involved in, IGC PMID:18524912
- PA3486 (hypothetical protein): involved in, IBA; IGC PMID:21325275
- PA1666 (hypothetical protein): involved in, IGC PMID:18524912
- PA1656 (hypothetical protein): involved in, IGC PMID:18524912
- PA3294 (hypothetical protein): involved in, IBA; IGC PMID:21325275
- PA1667 (hypothetical protein): involved in, IGC PMID:18524912

GO term: protein secretion by the type VI secretion system
The process in which proteins are transferred into the extracellular milieu or directly into host cells by the type VI secretion system. Proteins secreted by this system do not require an N-terminal signal sequence.
Identifier: GO:0033103
Synonyms: protein secretion by the T6SS; protein secretion by the type VI protein secretion system; type VI protein secretion system
Parent terms: is a protein secretion; is a protein transmembrane transport
